GO term: protein localization to prospore membrane
Species: Aspergillus nidulans FGSC A4
Database: Gene Ontology annotations
Description: A process in which a protein is transported to, or maintained in, a location within a prospore membrane.
Identifier: GO:1902657
Synonyms: protein localisation in prospore membrane; protein localisation to prospore membrane; protein localization in prospore membrane
Parent terms: is a protein localization to membrane
Aspect: biological process
Evidence codes: IBA biological aspect of ancestor

Genes annotated directly (1):
- ANIA_03148 (sporulation-specific 71 family protein): involved in, IBA
